ICD10:H18
Homo sapiens, DISEASES (Jensen lab), knowledge channel; confidence from 1 to 5

Genes annotated directly (4):
- APOE (apolipoprotein E): confidence 4, AmyCo
- CLU (clusterin): confidence 4, AmyCo
- LTF (lactotransferrin): confidence 4, AmyCo
- TGFBI (transforming growth factor beta induced): confidence 4, AmyCo | confidence 5, MedlinePlus

Genes annotated directly: confidence 5, MedlinePlus (27):
ATP1B1 VSX1 KRT3 ZEB1 DOCK9 KANK4 ZNF469 FOXO1 AGBL1 HGF IL1A TCF4 MIR184 SLC4A11 WNT10A DCN LAMC1 RAB3GAP1 COL4A3 COL4A4 CAST IL1RN KRT12 FNDC3B LOX
COL5A1 COL8A2
